# ribokinase activity

Organism: Xenopus laevis
Source: Gene Ontology annotations
Aspect: molecular function
Evidence codes: IEA electronic annotation

Catalysis of the reaction: ATP + D-ribose = ADP + D-ribose 5-phosphate.

Genes annotated directly (1):
- rbks.L (ribokinase L homeolog): enables, IEA

Identifier: GO:0004747
Parent terms: is a phosphotransferase activity, alcohol group as acceptor; is a carbohydrate kinase activity
